# dUDP biosynthetic process

Organism: Homo sapiens
Source: Gene Ontology annotations
Aspect: biological process
Evidence codes: IBA biological aspect of ancestor; IEA electronic annotation

The chemical reactions and pathways resulting in the formation of dUDP, deoxyuridine diphosphate (2'-deoxy-5'-uridylyl phosphate).

Genes annotated directly (2):
- CMPK2 (cytidine/uridine monophosphate kinase 2): involved in, IBA; IEA
- DTYMK (deoxythymidylate kinase): involved in, IBA

Identifier: GO:0006227
Synonyms: dUDP anabolism; dUDP biosynthesis; dUDP formation; dUDP synthesis
Parent terms: is a deoxyribonucleoside diphosphate biosynthetic process; is a pyrimidine deoxyribonucleoside diphosphate biosynthetic process; is a pyrimidine deoxyribonucleotide biosynthetic process; is a dUDP metabolic process
